Organism: Homo sapiens
Source: Human Phenotype Ontology gene annotations

Genes with this phenotype in their diseases (1):
- VANGL1 (VANGL planar cell polarity protein 1): familial caudal dysgenesis (OMIM:600145, 1/4)

Phenotype: Myeloschisis
The severe form of a neural tube defect where the open neural tube appears as a flattened, plate-like mass of nervous tissue with no overlying membrane.
Identifier: HP:0030708
Parent terms: is a Spinal dysraphism; is a Open neural tube defect
